Gene set: paracentral lobule, posterior part, left, bank of cingulate sulcus
Species: Homo sapiens
Database: Harmonizome dataset Allen Brain Atlas Adult Human Brain Tissue Gene Expression Profiles
Set type: tissue
Association: gene-tissue associations by differential expression of gene across tissues
Measurement: gene expression by microarray

High expression (1348):
GTF3C3, CCDC73, MORF4L1, LINC00937, SKIDA1, WDR4, TEX29, LOC100128775, PAX8-AS1, FN3KRP, SLC25A26, FCRLB, METTL21C, PIP4K2C, NEURL3, TOMM22, ARL4D, USP17L8, TANGO6, MRPS7, FRS3, TDO2, COPS7A, PRPF19, LOC389834,
PTH2R, DCLRE1A, ZSWIM7, FRA10AC1, TBCC, PSMG1, TMEM161A, ZNF613, COA3, MOAP1, CBX7, VPS11, LOC100132240, SEC16B, GOT1L1, OR2L3, BECN1, PFKP, SPAG7, RTN4IP1, ATP6V1F, CLTC, RPAP1, RETREG2, AHSA1,
TMEM177, ODF4, GPATCH4, DNAJB14, EFNA5, SENP3, ARL3, MRFAP1, MRPS23, HK1, EMC4, DNAJC18, DCTD, ADAM32, FABP1, NEDD8, LINC00470, PPA2, EIF5, COPS8, MRPL16, VMA22, SLC38A8, OR1D2, FBXO33,
PRSS36, PEX11B, MLF2, ACTL8, MANBAL, CZIB, LAMB3, LAMTOR3, COQ4, HIGD1A, ZSCAN10, LOC613038, ATP6V1A, SENP2, UQCRFS1, MRPL9, MAGEC3, ATP6AP1L, SLC35E2B, LINC00552, SNRNP25, MNAT1, FASTKD3, GABARAPL3, DPAGT1,
S100A8, LOC729164, SNX21, SATB2-AS1, HSPA8, LOC728743, ATG5, EFNA3, COX4I1, CUEDC2, LOC284441, GET3, NAPRT, MAGEC1, SDHB, PSMG3, SERP2, KANSL1-AS1, UBE2M, KRTAP5-AS1, PSMG3-AS1, VPS13D, CFAP20, SLC4A1AP, LDHA,
TMEM186, LGMN, PPIE, PPM1A, THYN1, SLC25A25, GABARAPL1, TMEM183A, CKAP5, PPP1R14C, SUMO1P1, COPS6, ZNF25, TVP23A, OR14A16, JMY, SPPL2C, TUBGCP5, F8A1, HCCS, AP4S1, EIF4E1B, DDX1, CIBAR1, PEF1,
EIF4H, UBE2D4, GSTA2, TBC1D24, TNNC2, DRC4, LSM10, MORF4, NIF3L1, EMC1, BCL7B, TSFM, KCNC3, ICMT-DT, SLC25A5, OR52K2, NDUFA8, LYRM1, NDUFS2, C17orf100, MFF, ELP5, ATP5MC1, HMCES, IER5,
PLXDC1, MLLT11, AVPI1, EIF2S1, OR2L2, SLC16A7, LOC100128108, TEX47, MRPL4, ZNF18, OXNAD1, NOMO1, RAD51C, HDDC3, GNMT, EBNA1BP2, LMAN2, MRPL24, NAA20, ACRV1, SUPT4H1, GOT2, PTGS1, ATP5PF, WDR46,
MGST3, CYCS, GSDME, RERE, CHAF1A, EIF3IP1, PSMC1P9, GDF6, HPF1, PPIL3, WNT2B, RAB4B, PSMC1P4, TCEAL6, PCMT1, ARV1, CORO7, DHRS4L2, SNRPD2P1, PGAM1P8, KLHDC2, PSAP, UQCRH, COXFA4, AMPH,
ATXN7L3B, PRH2, MAT2B, STKLD1, SKIC8, PRKAG1, TMEM185A, GUCA1B, RAB5IF, STOML2, NUDT9, CCL1, BOD1L2, HACE1, NOM1, ELP3, GOT1, IFT57, CCDC149, GSTA5, VDAC1, POLR2K, EIF3I, YARS2, DPM1,
CHCHD4, SPRR4, UNC119, NDUFB5, OR2L8, MAEL, FAM209A, SLC25A5P1, UQCRHL, COPG1, DPP4, GNA15, GMPR2, KIAA0232, MAGOH, MKKS, PRPS1, FAM217A, VPS33B, SOSTDC1, ATP6V1B1, RABGGTA, OTUB1, CCL3L1, PCDHB17P,
HEXIM1, LOC387820, LOC392196, MLST8, RRP1, CTSA, MRPL33, RFPL3, TMEM127, EIF3K, ECM1, CDC123, EID2, NDUFB9, UNC5CL, TSPYL1, DTX4, SERGEF, TSLIG1, GAS2L1, CHMP5, DCK, H4C9, SULT2B1, NR1I3,
YTHDF2, EFHB, TOLLIP, YIPF5, TRUB2, LCE5A, SAP30L, ATP5MC1P5, FARSA, TPST2, SETD4, PSMD11, SELENOT, DLD, ANPEP, BABAM1, LOC100289026, AARS1, RILP, MAIP1, SNCB, LINC01116, AARSD1, FGF22, LOC284825,
EIF1AD, NDUFB2, EI24, FBXO9, NPHP4, CNPY2, CDIP1, GFUS, CDR2, TEKT4P2, NXNL2, SRSF9, PGAM1, SRPRB, ST3GAL3, NCBP2AS2, LBX1, UROD, NMRK1, TOMM20P4, MARS2, IGFBP2, PSMC1, KAT14, LYRM7,
GH1, COX7A1, AHCY, ITIH6, ARPC1A, CLTA, TUBG2, HHAT, PPP1CB, EIF4E, FNDC4, ARG1, FAM234B, TMEM14A, FUZ, BAG6, MKS1, DCAF8L1, SLC25A4, APOL2, DNAJA2, RUBCNL, ATP6V1E2, RABL2A, PNMA6A,
TCHH, GSTA3, LUZP1, VILL, PIGY, LTAP1, SCG5, ISLR, CASQ1, CCNQ, HLF, PFKM, CDCA5, EXOC8, SARS1, DHRS11, MTCH2, ETHE1, TIMM17A, MTCH1, CFAP74, DOCK3, LOC729680, TOR3A, PTPN5,
VPS33A, PDAP1, HABP4, KLHDC9, CEND1, SLC71A2, MTX2, MKRN1, CYFIP1, PSMB3, CFAP36, PNKD, ATF4, COX5A, ASB8, SFXN4, FAM25A, OCIAD2, DCTN6, LEKR1, GNA14, MDH1, OR2M5, DGUOK, STAC2,
FAM174A, CALM1, PGK1, ACTR6, RAB1A, HMG20A, PDXK, LRRC14, RTN1, KHDC1, UBE2MP1, RAD51AP2, NAA80, CTTN, PHB1, UGP2, PSMB7, UBE2QL1, CCL3, GDPD1, FBXO16, ANGPTL8, ETV5, OVGP1, FH,
ASPM, LOC90784, MRPS22, HIF1AN, ZMYND19, MRPL17, FGF12, PAIP2, TUSC2, PAOX, GLS2, NOMO2, C20orf203, DDIT3, AIMP2, OXGR1, C1orf216, FBXL15, MTLN, GSTO1, N4BP3, RFPL1S, WDR27, CTSL3P, KRTAP5-4,
VWA2, CCN1, DOK2, RTN4, HIKESHI, GAA, VPS25, CTNNBL1, TRAPPC13, LOC100288893, RBSN, LYSMD2, TRIM63, ENOPH1, NME1, NDUFV2, MDGA2, TTC21A, MECR, MALSU1, MRPS35, XKR9, PSMC3, CD200R1, UBE2E3,
WDR41, PCDHB2, NECAB3, MRPL12, ADORA1, ZNF295-AS1, NT5C3B, FAM168B, C19orf47, MRPS18A, SMIM8, PNMA3, RINT1, PPP1R12C, POLR2J4, TRMT2B, LINC-PINT, NME2P1, MRPS11, GOLGA7B, MPP1, ELOC, ADPRHL1, SMS, IAH1,
URB1, FOXRED1, NME2, BTBD6, SOWAHB, HSD11B1, PARK7, RBM20, COPS5, REPS2, GNB5, KIF9, UQCRC2, C19orf73, COPRS, PWARSN, DPY19L2P2, COG8, PCDHB3, UQCR10, TPI1P2, RHOXF1, CIDEA, GPI, MAP1A,
UTP25, LETMD1, SPIN2A, DPP8, SRF, ASMT, LSM1, PJVK, MRPL46, KPNA6, TOMM20, PIN1, CDK5, MRPL51, NT5M, HLA-DQA1, ALKBH5, FOXK1, POLR1C, PIN4, POTEM, MAD2L1BP, ADCK2, PSMA5, HSPA12A,
BMS1, OAT, TOX4, DAPK3, BAG4, ORC4, RFX8, RAMAC, MRPL38, PCDHA8, FRMD4A, PGBD4, HAX1, CPEB3, THAP7-AS1, NME7, CHCHD1, HIC2, POLR2E, PRPS1L1, SNRPCP2, STK4, IL37, SLX9P1, ASNS,
H2AZ1, PRMT5, SAP18, ABCF2, ANKRD34A, GANAB, EPHB4, GLB1L3, SLU7, RARRES1, QTGAL, CARS1, ZNF124, ITIH3, TRAM2, MAGEF1, CDO1, SLCO4A1, RELL2, LMOD3, RABEPK, CCNDBP1, ZGPAT, SLC25A11, RPSAP52,
MRFAP1L1, LOC100288788, STAMBPL1, OSCAR, GLS, WFDC3, PSMD3, IFT38, RCHY1, GLRX2, NAPG, UNC5B-AS1, DCTN3, KLHDC3, LOC644006, VWDE, NEURL4, GTF3A, LYPLA2, PPP1R3F, HAPLN4, RPS6KA2, MNMIP1, RNF121, FAHD2B,
MRPL36, TMEM131L, RHOV, MPI, TPK1, ZNF622, ARHGEF12, BTF3L4, TRIAP1, LYRM4, LOC344382, QRICH1, PHOX2A, AMN1, UBE2T, FXYD7, NABP2, PGD, CD163L1, PIN1P1, PXDNL, FYRD1, NDUFAF5, STMN3, B4GALT7,
CAMK2G, CIAPIN1, POP7, EIF4A2, PFAS, STEAP1, IGIP, TDP2, ZNF597, PLS1, ATP5PO, VTI1B, MRPL53, C18orf32, TPI1, COA1, SMYD2, RRP15, ADAM17, PSORS1C1, DNAJA3, LOC342541, MICOS10, WDR74, PRELID1P1,
TBC1D25, EXOSC5, BLOC1S4, SLC1A7, SEL1L, DHRS7, MRS2, ITGA11, UQCC1, FGF18, VN1R1, TPTE2P6, CRTAC1, SPMAP2, HGD, MED22, MTFP1, RABL2B, VCL, SDF2, OXSM, NARF, MRPL27, CFDP1, ZSCAN5B,
PFN2, TAF1D, HTR7P1, HENMT1, CHRNA1, SPMIP6, SIRT6, RTCA, SRPRA, SMAP2, RPAIN, RFPL1, PPIH, PSMB5, ARHGEF4, MRPL22, ARG2, LSM12, TMT1B, CWC27, NDUFAB1, FBXW2, MEI1, ATG10, DKFZp434L192,
PSMA1, PCDHB6, COASY, CHGA, LAMTOR2, MDH2, LRRFIP1, KHDC1L, PRKDC, ITPA, POP4, TRAPPC3, PELI3, SBNO2, PSMD4, SPIN2B, VGF, PSMC2, SUPT7L, STEAP2, DDX43, CDKN2D, MARCHF2, FETUB, ZYG11B,
DCAF10, POTEF, KNSTRN, OXA1L, NFS1, TAGLN3, KHDRBS3, DDHD2, LAGE3, RHBDL3, FAM216A, RNF41, ANO1, BUD31, FAM120A2P, ZW10, ADCY6, PHKG2, VAPB, H4C16, ANXA6, DEPDC5, BMAL1, MCOLN1, RUVBL2,
TIRAP, VSNL1, CTPS1, APOL1, PIK3R4, SMPX, DNLZ, CFAP410, DNAJC7, MED9, MRPL32, DDX28, TRAPPC12, OTX2, TSPAN13, ABCF1, SLC33A2, BICDL2, DOK5, MCRS1, HTR1F, TRMT112P6, CTSD, LRRC23, RTEL1,
GZF1, PIP4P1, COMMD8, PXYLP1, RANBP2, HSPA1L, GSK3B, CCNB1IP1, KIAA1217, TAS2R10, LINC00515, PDHX, COMMD9, ACOT4, UQCRHP2, USP7, ALPI, MAPK8IP2, MAP2K1, DENND4B, ATP6V1B2, MEIG1, LYLDT1, SLC29A1, RPA1,
RNA28S5, PDLIM1, NDUFA12, PRR4, MBLAC1, FADD, LINC00339, VDAC3, PTGR1, TARBP1, RNF25, ZNF732, GMPPB, SGCG, EFTUD2, ATP1A4, ENDOV, DSTN, ZKSCAN8P1, OXR1, TSPAN7, TUBAP2, NDUFB3, NDEL1, PDE4A,
FAR2P1, GOLGB1, NEDD9, RUSC1, NUDC, ACTR1B, TSLIG3C, CD177, NUF2, DOHH, NQO2, AOC2, FIBP, ULBP2, CYTH2, TTC9C, ARMC10, MARCHF5, RPS6KC1, PRPSAP1, CCM2, NAXE, RAB11A, RUSC2, MTX1,
DHRS7B, TM2D2, PIGH, NDUFB6, PIGK, CADPS, TRPM2, MAGED2, GRB2, MCCC1, SNF8, GOLGA5, FEZ2, MTIF3, RAB11FIP5, SOHLH2, KAT5, LRRC20, PC, LIPC, CCR3, SRL, FBXO40, GLYATL1P4, LRP5L,
MRPL18, BCAS3, RAD54L, PLEKHA2, ENTPD4, MTIF2, ARMCX3, SPDEF, HERC6, PEX19, ARF6, MAN1B1, KRR1, ZC3H15, FLJ32790, PSMC5, SPANXN2, HINT1, TIMM10, CACYBP, ZNF436-AS1, ZBTB9, PARP2, ITGB3BP, CDYL,
CD164L2, KCMF1, ASGR2, GPR21, ATP5MG, MTFMT, TCAF2, NUDT4, STIP1, NECAP1, SRSF8, SERINC1, EIF1B, SUMO1, COMMD1, SPINK9, SYCE1, SACK1D, CDK10, MORN4, MRPL40, BOLA1, HDDC2, TRAPPC2B, GATD3,
MICA, POLR3K, LOC729317, NDUFAF1, NDRG3, STK36, LOC728327, DPCD, NDUFB8, KCNJ3, PCBP1, FES, HSD17B13, SDHAF2, QTRT1, BBS1, LOC407835, ZBED11, C1RL, LOC728819, FAM3C, PRRT3, COX11, SERTAD4, DPY19L2,
MAGI1, MEA1, LOC388955, UBE2E2, CIAO1, MYPOP, BLVRA, ARL2, ZBTB8OSP1, CCDC25, OGFR, BTBD8, BOD1, DNAL4, LIPH, MOB2, IARS1, PITHD1, PNMA5, ATG4B, DCAF6, PRB2, COPS4, BNIP3, LOC644189,
TERF2, MAPK10, GJD4, TIGAR, TRPC4AP, VRK1, PTMS, SDHD, OCA2, PNMA1, RRAGA, OR2G6, GALNT11, FAM238C, PLEKHB2, IL17A, FBLN7, CENPV, ABCF3, SLC25A12, CTDNEP1, BCAP31, GSTA4, DNAJC2, LRRC37A17P,
GDI2, NF2, EHD3, ARMC9, PARP3, KNG1, LOC644450, ABHD10, SNRPC, AGPS, HPRT1, NEB, MAN1C1, VPS4A, MYLK4, RNF8, FAM163A, IGFL4, FAM47E, ZBTB49, ATP5PD, ARHGAP39, IGFL2, UBA5, TRMU,
FAM24A, TRIM37, CHCHD3, GAD1, CCDC51, NAA11, TMX4, MDP1, IFT43, FAXC, IQCB1, TIMM22, MRPS30, DNM1L, EIPR1, PRSS55, LRRC52, OR2L13, RGL1, SNX14, PCNT, IGFBP6, HOOK2, DIRAS1, GET1,
MARCHF11, NAPEPLD, CEP72, FAM24B, FBXO48, ARF1, DEFA3, AEBP2, HAGH, HSFY1, LAG3, PPIA, IDH3B, SERINC3, EIF2B5, ELFN2, OAZ2, P2RX6, ST13P4, MIR22HG, PAX8, PSMD14, LOC729313, RASGRP2, UTP14C,
RPS14, CNEP1R1, DBH, ARF5, TAF9, CISD1, GCC1, BID, ZNF697, RNF222, PPRC1, GABRA1, SMKR1, RND1, CENPC, PRDX5, RIPOR1, KBTBD4, UTP3, SNIP1, TBC1D5, SNX17, EGLN2, RPUSD2, ANKRD20A7P,
MAPKAPK5, OCM2, MCAT, CAPNS1, L3MBTL3, TIAM2, ARL6IP4, WDR37, LOC646548, OR2T1, HERC1, CMTM1, LOC729973, TMEM245, PCGF1, HERC2, RASD1, GLRB, MLYCD, SNU13, COMMD10, C8orf48, BHLHE40, WDR54, CCDC87,
CMC2, NRBF2, SLIT2, TTC9, ENTREP2, HTATIP2, FSD1, CFAP58, SPCS3, ADO, DRG1, MOK, ACVR1C, GPAA1, SLC39A14, TMEM203, ROR2, ENTPD3, PRKAB1, LOC344967, UBE2N, NDUFA13, KCNS1, SEC22B, TM2D1,
TM7SF3, GSTT2, LOC100126784, ZFP1, PEX10, RNF167, DUSP2, ABHD12, KSR2, BOLA3, CD93, TMEM74B, PUS1, MCHR1, TRARG1, TRIM48, STX8, KCNAB2, LOC148413, UBC, SEMA3E, MOSPD1, CRELD1, C8G, LTB,
WBP4, MTMR11, SYP, RAD23A, MED7, STRIP1, COX7A2, CAMTA1, SLBP, KCNS3, ENSA, PDS5B, FAHD1, FDX1, TOMM5, CSN1S1, B3GNT8, ABHD12B, LOC389895, HRAS, PRDX2, PRKY, SAE1, NBPF4, NFYC,
COX5B, FLAD1, DDX41, TMEM126A, KMO, YIPF3, TSNAXIP1, LAMTOR5, OSER1, ROGDI, E2F1, POLR2B, PSMA3-AS1, CDKN3, RHO, WNK3, SLC35A1, CCT4, SNAP25, USP9Y, LYPLA2P1, CDKN2C, TMEM81, LRRC47, NME5,
ANXA7, FAM228A, HAPLN1, ATP5F1A, SMIM13, TPRX1, RBP5, OR2Y1, UMODL1-AS1, FTSJ1, SELENOH, KANSL3, STK35, LY6D, PSTK, ROCK2, CSRNP1, MAFB, HARS1, RPUSD4, APEX1, RPSA, XRCC6, DYNC2I1, SEMA3A,
TOMM40, DKK1, ZBBX, CCNY, AKR1B1, BBS7, HHIPL2, SPART-AS1, LAMA3, CTU2, AACS, U2AF1L4, SLC25A6, AP1B1, GREB1, UQCRC1, UBAP2, FXR2, PSMC6, LOC389831, EPHX4, ATP5F1B, PRY2, SLC47A1, INSM2,
IQGAP3, KLF3-AS1, HTR5A, RAD51D, NUBP1, H4C8, SNAP47, ARPC4, RTCB, UBL7, DPY19L1, SPAG5, OR2M4, NCKIPSD, DNTTIP1, C17orf75, LIF, UBAC1, AUH, DSTNP3, PSMD6, MYBBP1A, THAP4

Genes (267):
CELA1, FAM120A, LINC00471, RHPN2P1, ACACB, HBG1, CCDC8, VMAC, ADAM15, DAND5, FBXL8, DNAJC3, YBX1, NPRL3, ABCD1, POLR1B, ZBTB10, M6PR, CCDC77, CD3D, TRAF3IP2, KRT6C, IGFN1, ZNF701, KRTAP22-1,
ACOX2, PLA2G12A, ATP1A1-AS1, DKC1, KPLCE, GALNT3, EXOC5, CASP6, SCT, KLKB1, RPN2, S100A14, FOXJ1, KRTAP4-5, IFT52, ONECUT1, KNCN, FKBP15, PGM5-AS1, LINC00310, CCNB2, MTRR, OBP2B, BRD10, ACOT12,
SDC4, SMURF2, ZNF677, GIGYF2, HBG2, TMEM102, FBLN1, GUSBP1, DHX34, SNAI3, TRHR, GPAM, NRTN, TPH1, IRF2BPL, SNX5, SMOX, KRT17P5, CIMIP6, OR4P4, NXF2, CTSG, TTPA, ZNF471, SORD,
NFKB2, PLD2, MARCO, PABPC1, LAMA1, AHNAK, XKRX, SMO, ITGB4, KRT39, XPNPEP2, IFT88, MASP1, OCLM, SLC2A10, VANGL2, RPL13A, ZNF296, MGC34800, PCDHGC3, REEP4, TRIP13, OR10G8, TP73, UCMA,
HBD, ST6GALNAC2, CYP4V2, PKNOX1, CXCL8, S1PR1, LRRC8E, CCDC80, NR5A2, ZNF229, PIGA, OR9A2, ABHD4, CXCR4, MRGPRE, NUDT13, KCNK13, THAP9, XKR8, CAGE1, PLEKHO2, ELK3, SPDYA, ENTREP1, LYZL6,
FLT3LG, MXRA8, GPA33, ZCCHC10, F11, C16orf89, ZNF558, ALDH9A1, IL33, ZNF572, DHFR, RFX2, SLC17A3, LRRC37A6P, FCGR2B, F5, STK17B, S100A2, LYPD2, IL17RB, TCF7L1, SALL3, NOTCH2, FOXB2, ACOT11,
SAMD11, KPNB1, LRP1, COX15, GPR31, PPIB, NTF3, ANTXR1, CT55, SLC1A5, FGF23, RNPEPL1, ZNF100, SHPK, HMGB1P1, CDHR5, ACP6, SNX31, CACNG5, GJB2, C1QTNF9B, NFE2, RNF151, PLAC4, UGT2A1,
SH3BP2, EPPK1, PRMT6, TRIM40, GALR2, MAPKAPK3, BMP2K, WNT7B, SLC39A5, LOC79999, OR11H12, TRDN, HOXC12, AMDHD2, ACIN1, APOE, COL6A2, SP4, SOS1, PAXIP1-AS2, AGT, PEX6, AHDC1, RBAK, TMT1A,
TLCD1, SRGAP1, LPAR4, PRDM13, PREX2, PPARA, LCN12, FPGT, MSH5, HOXA11, SALL4, PLEKHF2, SEBOX, PAX1, B4GALNT2, ANO10, OR7E91P, GUSBP11, MIA, SCUBE1, PRSS33, CENPL, LEPROT, GRIN2C, CPT2,
ELOVL2, SLC17A9, UBD, PCYT1A, TTC14, CD44, SCIN, LPAR3, SLC16A9, PARP14, TRIL, CEP83-DT, LIX1L, CYP4F11, RHPN2, FZD1, KDM1B, MLC1, DSC2, ZNF568, OR5T3, PLIN5, FERMT2, NFATC1, CCNA2,
UGT2B15, CCNJL, OR8U9, GPHB5, HBA2, ZNF33B, KRT1, GJA1, CHDH, CWC15, NHSL2, YAP1, NKAIN4, ZNF252P-AS1, GINM1, ATP1B2, ZC3H8
